SPERMATOGENIC FAILURE
Homo sapiens, Enrichr library ClinVar 2025

Set type: genes associated with a disease
Resource: https://www.ncbi.nlm.nih.gov/clinvar/

Genes (34):
- DNAH10 (dynein axonemal heavy chain 10)
- TEX15 (testis expressed 15, meiosis and synapsis associated)
- DNAH1 (dynein axonemal heavy chain 1)
- SUN5 (Sad1 and UNC84 domain containing 5)
- DRC1 (dynein regulatory complex subunit 1)
- TDRD9 (tudor domain containing 9)
- STAG3 (STAG3 cohesin complex component)
- SYCP3 (synaptonemal complex protein 3)
- CEP112 (centrosomal protein 112)
- DNAH2 (dynein axonemal heavy chain 2)
- NR5A1 (nuclear receptor subfamily 5 group A member 1)
- DNAH8 (dynein axonemal heavy chain 8)
- PSMD12 (proteasome 26S subunit, non-ATPase 12)
- SEPTIN12 (septin 12)
- CFAP44 (cilia and flagella associated protein 44)
- NANOS1 (nanos C2HC-type zinc finger 1)
- FANCM (FA complementation group M)
- TEX11 (testis expressed 11)
- QRICH2 (glutamine rich 2)
- ZSWIM7 (zinc finger SWIM-type containing 7)
- DNHD1 (dynein heavy chain domain 1)
- XRCC2 (X-ray repair cross complementing 2)
- WDR19 (WD repeat domain 19)
- CFAP69 (cilia and flagella associated protein 69)
- SPEF2 (sperm flagellar and cilia associated 2)
- FSIP2 (fibrous sheath interacting protein 2)
- STRC (stereocilin)
- PMFBP1 (polyamine modulated factor 1 binding protein 1)
- DNAH17 (dynein axonemal heavy chain 17)
- KLHL10 (kelch like family member 10)
- MSH4 (mutS homolog 4)
- IFT74 (intraflagellar transport 74)
- PPP2R3C (protein phosphatase 2 regulatory subunit B''gamma)
- CATSPER1 (cation channel sperm associated 1)
